# ANGPT4

Organism: Homo sapiens
Source: Harmonizome dataset Guide to Pharmacology Protein Ligands of Receptors
Set type: ligand (protein)
Association: receptor-ligand (protein) associations by expert curation
Measurement: association by literature curation

angiopoietin 4. Angiopoietins are proteins with important roles in vascular development and angiogenesis. All angiopoietins bind with similar affinity to an endothelial cell-specific tyrosine-protein kinase receptor. The mechanism by which they contribute to angiogenesis is thought to involve regulation of endothelial cell interactions with supporting perivascular cells. The protein encoded by this gene functions as an agonist and is an angiopoietin. [provided by RefSeq, Jul 2008] (NCBI Entrez Gene Database, 51378)

Genes (1):
TEK

Link: http://www.guidetopharmacology.org/GRAC/LigandDisplayForward?ligandId=51378
